# adenylate cyclase-modulating G protein-coupled receptor signaling pathway

Organism: Saccharomyces cerevisiae S288C
Source: Gene Ontology annotations
Aspect: biological process
Evidence codes: IGI genetic interaction; IMP mutant phenotype

A G protein-coupled receptor signaling pathway in which the signal is transmitted via the activation or inhibition of adenylyl cyclase activity and a subsequent change in the intracellular concentration of cyclic AMP (cAMP).

Genes annotated directly (2):
- RGS2 (GTPase-activating protein RGS2): involved in, IMP PMID:10523302
- CYR1 (adenylate cyclase): involved in, IGI with RAS2 PMID:2934138; IGI with RAS1 PMID:2934138

Further genes annotated to more specific terms (11):
BCY1, GPA2, GPR1, IRA1, IRA2, PDE1, PDE2, RAS1, TPK1, TPK2, TPK3

Identifier: GO:0007188
Synonyms: adenylate cyclase-modulating GPCR signaling pathway; G protein signaling, coupled to cAMP nucleotide second messenger; G protein signaling, coupled to cyclic AMP nucleotide second messenger; G protein signalling, coupled to cAMP nucleotide second messenger; G protein signalling, coupled to cyclic AMP nucleotide second messenger; G-protein signaling, coupled to cAMP nucleotide second messenger
Parent terms: is a G protein-coupled receptor signaling pathway
Child terms with annotated genes: adenylate cyclase-activating G protein-coupled receptor signaling pathway (9); adenylate cyclase-inhibiting G protein-coupled receptor signaling pathway (2)
